Relations of Homo sapiens LPAR1 in MSigDB transcription factor motif sets, through Pathway Commons

LPAR1 has its expression controlled by HOXA9; LEF1; MAF; MEIS1; TCF3; ZEB1.